# (3R)-hydroxyacyl-[acyl-carrier-protein] dehydratase activity

Organism: Aspergillus nidulans FGSC A4
Source: Gene Ontology annotations
Aspect: molecular function
Evidence codes: IBA biological aspect of ancestor; IEA electronic annotation; ISS sequence or structural similarity

Catalysis of the reaction: a (3R)-hydroxyacyl-[acyl-carrier-protein] = a (2E)-enoyl-[acyl-carrier-protein] + H2O.

Genes annotated directly (6):
- ANIA_11129 (uncharacterized protein): enables, IBA
- pkiC: enables, IEA; ISS
- stcK: enables, IEA; ISS
- ANIA_09408 (tetrafunctional fatty acid synthase subunit FAS1): enables, IEA
- ANIA_05191 (hydroxyacyl-thioester dehydratase HTD2): enables, IBA
- ANIA_07873 (tetrafunctional fatty acid synthase subunit atnM): enables, IEA; ISS

Identifier: GO:0019171
Synonyms: 3-hydroxyacyl-[acyl-carrier protein] dehydratase activity; 3-hydroxyacyl-ACP dehydratase activity
Parent terms: is a hydro-lyase activity
